# seminal clot liquefaction

Organism: Homo sapiens
Source: Gene Ontology annotations
Aspect: biological process
Evidence codes: IDA direct assay; IMP mutant phenotype

The reproductive process in which coagulated semen becomes liquid following ejaculation, allowing the progressive release of motile spermatozoa.

Genes annotated directly (2):
- KLK14 (kallikrein related peptidase 14): involved in, IDA PMID:18482984
- SERPINA5 (serpin family A member 5): involved in, IMP (has input KLK3) PMID:8665956

Identifier: GO:0070684
Synonyms: semen liquefaction
Parent terms: is a multicellular organismal reproductive process; part of insemination
